Organism: Homo sapiens
Source: Enrichr library PFOCR Pathways 2023
Set type: genes read from a pathway figure of a published paper
Resource: https://pfocr.wikipathways.org/

Genes (13):
ERCC3 ERCC2 XPA ERCC1 XPC DDB2 ERCC4 ERCC5 ERCC6 GTF2H5 ERCC8 PCNA CPD

Gene list: PMC3683875 F1
Study: PMC3683875
